# layer 1 of LPrP cortex

Organism: Mus musculus (genes given as human orthologs)
Source: Harmonizome dataset Allen Brain Atlas Adult Mouse Brain Tissue Gene Expression Profiles
Set type: tissue
Association: gene-tissue associations by differential expression of gene across tissues
Measurement: gene expression by in situ hybridization

High expression (573):
MAST3, FBXO34, TAFA2, CASP3, PRKAR1B, ZNF697, SLC35A4, PPP2R2C, BCL7C, ZNF777, INS, IRAG2, ZNF366, STMN2, CETN2, ZC3H12A, KLC1, RUFY1, PCIF1, PCSK9, DOCK3, PTN, PHF21B, ECD, JPT1,
RSRC1, FAM163B, FAM3C, OTUD7B, SEPTIN5, SNX18, UGT2B10, RNF25, CLK2, PRPF39, EPHA10, NAB1, NLRP4, BLM, COX17, STRA8, DKK2, PIK3R2, TCTN2, ITGA2B, PKN1, SAMD4B, HSPA1L, NAPB, RAB12,
ABCG8, JAZF1, EPHA5, ACER1, ESPNL, PLXND1, HS3ST1, WDR47, RAB1A, NMT2, C19orf67, E2F3, GTPBP2, FYB2, MED10, HIPK4, MBLAC2, KRT34, OLFM1, TYW2, PPP4R2, LRRIQ1, ATG12, PHYHIPL, IL27,
FBXO45, FILIP1, ATP6V1D, PID1, CRY2, SCUBE1, PPFIBP1, MUC20, COMMD10, TMEM35A, GNB1, UBE2C, LRFN4, AP4E1, RPRM, HMBS, PICK1, NDST4, DKKL1, TECPR2, FSD2, PPP1R1A, EGR4, PDGFA, POLD4,
OTUD6A, FBF1, LRRC66, INTS6L, NWD2, BMP1, PDZRN3, MAT2B, CCNE1, SAPCD2, MXD4, SEMA6B, ASGR1, ANKRD13C, GRAMD1B, ACTR2, NOCT, MYOG, APOB, OXCT1, NVL, PRR14, NPM2, RAB3GAP2, PCDHB14,
CYTIP, FRZB, DLGAP3, EFL1, DOLPP1, KLHL31, TMA7, NUDT14, FUT1, TTPAL, CORO1A, IMP3, ZMYND15, RNF130, IFT56, FJX1, SLC9A4, GPR162, TTLL1, CDC42SE2, TENM4, RAC1, NRN1, YEATS2, MALSU1,
CDK7, KCTD14, PEX5, WRAP53, FCHO1, MCM2, MATN3, NPBWR1, LRRC59, ERCC4, TIAM1, PPP1R15B, ENDOU, DAB1, HACD2, DYRK1A, PIK3AP1, MADD, PRX, SULT6B1, CCDC9B, RHOBTB2, SYT17, TFEC, C12orf42,
SGTB, RSPH4A, BRAP, C5orf52, PDCD4, CNTN5, NRTN, AFG1L, ZC3H18, FOXN4, DHRS3, ROBO2, MAP4K1, MYH3, EPHA6, POLR2E, DHDH, PTPN23, NDRG3, IL1RAPL1, NQO1, ACKR1, PPP1R12A, WWC1, USP16,
RRAD, ZBTB34, CCR8, SLC39A10, RMND1, SLITRK5, CDHR1, AMBP, YBX2, SPEG, ATOH8, RFX2, TYROBP, TSPAN7, SYNPO2L, TIMM8B, HNRNPUL2, UNC13B, TNNT3, ZWINT, CMPK1, PGBD1, BTAF1, PRICKLE2, BBIP1,
APOM, PDZD11, GTF3C1, PPP1R3C, BIRC7, GPRIN1, CBL, RNF138, TCERG1, MPP2, NEGR1, GPR152, ZNF280B, MRPL27, MMP16, SOX18, RCVRN, BKGD, ZNF469, AP1S1, TMOD4, ZBTB10, C1orf174, RNF217, CD19,
CEP152, IGFN1, SERPINI1, SV2B, GADD45G, MCL1, CABLES1, TXNDC15, LARS2, CPPED1, KLK5, B4GALT6, KRI1, NT5DC2, TAS2R42, IFT52, NANOS2, MBD2, VPS52, MORC2, KICS2, HACE1, TEPSIN, TWIST2, PRDM15,
APOL2, ARID4A, SPPL3, C1QTNF4, MTCL3, SPMIP3, GUCY1A2, ASTL, QTRT1, GSG1L, MAS1, TTC9B, FIS1, BRPF3, ERF, RSPH6A, RGS14, ADORA2B, HOXB1, ZNF436, UBE2R2, CAMK2B, LAMC2, OTC, PCGF6,
PAK6, CDK5R2, CHD5, DNASE2B, DDX27, RAB11FIP3, UQCRC2, TMEM247, MYL6, LACTB, ITGAV, POC1A, PSRC1, HILPDA, PRSS16, LRRC41, BAZ1A, MCRS1, FBXW2, CYCS, DRC4, SLC60A1, SLC22A1, LRRN4CL, MCEE,
PCLAF, PDE4B, TXNL4B, CASC3, SNX10, ABHD12, ADGRB1, ARSB, PTPN6, PCDHGC5, AK5, TRIM60, ERN2, ADAMTS8, KCNK2, ZBTB2, ZNF595, RBM7, MRPL58, SP7, FGD2, TRMT9B, FBXO6, JMJD4, SBNO1,
TMEM120B, UBQLN4, DUSP23, RPE, TSPEAR, PPP2CA, RAB5A, MYO3A, UBE2Q1, ZC3H11D, LAT2, ERC2, DDA1, ERO1A, PTPRG, UEVLD, ODAPH, SCGB3A2, MICAL1, RARS2, TOX3, ATP2B4, NCBP1, FAM241B, DDN,
BZW1, GIPC1, MARS2, PHF21A, RTN4, HINT2, IL13, SEC63, MGAT2, FNBP4, ACTN4, NSMCE4A, HSD17B14, MND1, KPNA6, NOAZFP, RBM22, PRKCQ, ZNF410, LOC101928220, SLC25A22, PIBF1, PRPH, SSB, PKNOX2,
LRRC73, CRK, DNAAF6, SEC22A, HEY1, PODNL1, B3GAT1, SNAP23, MEF2D, ENSA, KCTD11, GATB, LIMA1, NPTX2, CWC27, IRF5, MMP12, FAM76A, TRERF1, CHST9, LY96, TMEM38A, ZC3H3, SLC6A19, FBXO22,
MAK16, HIP1, DISC1, COX6B2, ATP5MF-PTCD1, FAM131B, KDELR1, FRAS1, TSHB, ERP27, RBM26, XKR7, TOR1A, TRPS1, APBA2, ANTXR2, EHBP1, SLC68A1, YPEL5, SYN1, DHRS4, FAAH, SLC35G6, IL34, ZNF446,
GALNT11, PRMT6, CHRND, TLX2, DTNA, NFATC4, PADI3, ATP2B2, ARHGEF5, DPH7, MPIG6B, CACNG3, OR10S1, CCDC39, ELFN2, ACVR2B, RBM34, SLC9A9, ANKEF1, CIDEA, EXTL3, CDIPT, FFAR2, ZKSCAN8, DNAL1,
ANGPTL4, PAK1, SH3KBP1, ARHGDIA, GNAT3, SOX6, PPM1L, PCMTD1, DNAI1, PPP1R13B, ZAR1, IGF2BP2, STXBP5, MAP3K10, CAMSAP2, AP3S1, KIFAP3, DTX3, NPEPL1, CEP95, DAB2IP, POLR3D, VPS16, EVC2, FKBP2,
OR8D4, NEURL1, RFX3, RPN1, MRTO4, ZBTB48, ZNF292, SYT1, INSM1, KRT77, ZNF623, MEP1A, HOXA6, TTPA, LIME1, SH3RF1, NR0B1, BMP4, DRP2, CRTC2, PPP4R1, CBY3, REM2, PDIA3, NAT8B,
YAP1, ACKR4, GFY, ACTL6B, EPHA3, MAPK7, OAZ3, LYSMD4, FAT1, SLC17A5, OPCML, PMM1, HTR5A, CDK5RAP3, CD302, ZNF286A, TMPRSS15, CLPS, SLC22A16, SLC2A3, MRPL44, PDE6H, FCSK, SH3BGRL3, SERINC1,
TPR, MSTN, MYO9B, FAM171A1, LGI1, HNRNPU, PADI1, PPM1K, PLBD1, STX11, ARPP21, PRR15L, ARFIP2, AMMECR1L, MCEMP1, MAGI3, SCN1B, CNOT7, RTN4RL1, DKK1, TRIM6, NLN, GASK1A

Low expression (900):
PALS2, ABCA13, ANKRD55, IL10RA, P4HB, TMEM190, DNAJC3, ATP7B, JAM2, KCNG2, TAOK2, GET1, MAGEE2, ZNF566, CCDC61, NKAIN3, CD46, ZNF689, HVCN1, CSF1, ITGA8, NXPE2, PCOLCE, HES7, SLC15A4,
TPCN2, GRAMD2B, CAPN2, AGBL1, CCDC38, OR51A7, GLP1R, ARHGAP12, NUPR2, NKAIN4, EZR, SLC7A5, IQSEC1, SAXO6, UNC93A, SEMA4G, GGACT, MICALL2, P2RX6, STK36, SLC25A10, CRYGD, USP40, LOC101928991, CLDND2,
ACADL, SLC25A34, DSG3, DENND2B, ADGRV1, CEP192, IFT70B, GJB6, OR11A1, SMARCD2, SYT8, LYZ, CAMP, USP25, LYRM9, RTTN, PRKRA, TEAD1, OR52B4, EMB, TMBIM4, B3GALT5, EPCIP, OR51S1, MC3R,
GUCY2D, AK4, ZNF726, ZNF567, PLG, MTM1, DLEC1, PYROXD2, ANKRD22, HSCB, ADAM30, PREX2, OSBPL9, PLEKHG2, CP, RBL2, TMEM234, SACM1L, SPAG4, TCIRG1, HCCS, ADAM29, ABAT, ATP13A5, GPR139,
PLD5, WNT2B, SFXN5, NSUN3, UBXN7, CTNNA3, ZFP41, DDIAS, SLC4A9, CD151, RNF213, ANKRD24, ZKSCAN2, SMC6, LMTK1, CHRNA9, ZBTB40, KHDRBS2, FANCM, SLC16A1, ZPBP, IGSF5, SNAPIN, OR10J5, CREBL2,
SORD, USH2A, BTN2A2, ALDH5A1, MSTO1, CLDN7, RAB20, CTRC, TXNRD1, OSBPL7, KCTD8, TTLL10, ZNF627, RXFP2, GRIP2, KRT14, IFNK, DDX31, DTX1, CAPNS1, PSMB7, CUZD1, GYS2, SCARB2, ISCA2,
RARRES2, IRF1, EBF2, BCAS1, PGM3, NFATC2IP, PHLDB2, DBR1, ARHGAP28, OR51I1, SKIDA1, ACLY, SCG3, ATP13A4, NRBP1, RASGRP3, NTN4, SLC22A4, NSMAF, OR6F1, ACHE, BCAP31, CD164, PMP22, TPD52L2,
OR3A3, FBXL13, PLCB4, NRP1, PIK3CA, EDIL3, LTBP3, PKHD1L1, TTK, TAS2R60, B3GNT1, OR51E1, GBX2, GIP, AIG1, GLI3, CERS2, HDHD2, KAT2B, SPO11, ETNPPL, KCTD5, ZNF605, DIAPH3, EDNRA,
TTC1, TMOD2, RPL19, HUNK, RPL13, AHNAK, CDK1, FZD6, HORMAD1, ALG2, MS4A8, DCN, TCF12, SLIRP, DOK2, NEURL2, ATAD5, USP54, ACSL5, RAD51D, SLC25A13, HYAL4, PYGL, FASN, ARHGEF40,
CCSER1, LY86, CPXM1, GNPDA2, PARP4, RGR, CYP27A1, P2RX3, MCUB, CXCL6, NEDD9, CDNF, AMIGO2, SCO1, KCNJ13, RPS26, TIE1, RPL14, SCAF11, C20orf96, LDB1, VPS51, AGMO, CCDC146, CRYAB,
AVP, CCL17, IRAG1, RNF13, ZFP69, RPS11, EIF3E, LHX4, HIPK2, SYT15, PNKD, RPS15A, SCNM1, SLC28A3, SPRYD7, CD82, SERPIND1, TNRC6A, CRBN, PPA1, ITIH3, POSTN, ALOX15, TNC, PEX16,
KCNH8, ABCD3, IK, MAGED2, HOXC9, GAB1, CTIF, TREX2, SLC10A4, TRIM6-TRIM34, TTYH2, ADGB, CDH15, SNX22, TBC1D2B, GJD4, ZNF692, ABHD10, MTUS2, TRPM6, HSPA9, INSL6, PRDX1, CFH, TNS1,
OPRD1, PLCB2, FOXJ1, MAP2K7, CASP4, GMNC, FADS6, C1S, CECR2, ZC3H12C, ATP2A2, UBFD1, PRKAA1, LPAR1, EEF2, TEX26, UBE2I, AKR1C3, ZNF35, C21orf91, CLIC3, OR8I2, FBXW8, ATP7A, BCL2L14,
ODF4, OR52I2, RNF152, ATP5MC1, SLC30A5, ELF2, SHD, RGS5, ELOVL5, LRCOL1, CACNA2D3, SORBS3, RAB21, RALGDS, SUSD1, TBCE, STEAP2, C14orf93, C11orf65, ATP11A, SRCAP, SPAST, CAT, ERMARD, NIPAL4,
DKK4, CAPRIN2, SLAMF1, TMTC4, TEKTL1, WDFY3, CD63, ANXA1, TMPRSS11F, SLC25A29, LMO4, GPC4, NUDT11, ELOVL6, NDUFA3, CST8, ZNF205, ANKRD65, EPS15, CD207, USP35, MROH9, GHR, BTF3L4, BLOC1S1,
CTNNA1, PIAS2, GPR87, SLC32A1, ACSS2, CALU, RASSF8, JAM3, CCR4, BIRC3, RERG, DPYSL3, PAPOLB, OR4C3, DNMT3B, CDH5, NIPA2, AP5B1, ZNRF4, PEG3, VAT1L, HYKK, SNX5, TIMP4, GSN,
ZNF398, CSTA, RASSF4, SCN7A, CMTM8, PTGER3, NDRG1, PODXL2, OLIG1, ATOH1, AIF1, PAQR8, DMP1, SLC6A13, ZYG11A, CASKIN1, LRPPRC, KISS1R, SHBG, TMEM132C, SLC2A4, OR2C1, SCRIB, LRRC3C, THSD7B,
DOCK7, RNASET2, MCOLN1, UCK1, ESYT1, TMBIM1, IAH1, RIMKLB, TAF15, GBE1, HMX1, KIF13A, ITGAX, SDK2, NMRAL1, IL1R1, DOCK10, GRIA4, MMP2, NIPSNAP1, PLOD1, ARHGEF10L, DOCK11, NDE1, EVA1B,
DENND4B, CALHM4, ADIPOR2, ZSWIM2, S100B, ARHGAP5, CBLIF, TMEM126B, LYPLA1, CSDE1, EN2, SPINT4, S100A1, IL1B, COL13A1, OR6N1, NR3C2, LY6G6D, FAM149A, LGR4, OSTN, MKI67, GALNT17, ATIC, WDR59,
GSDMD, NBAS, AKNA, ING1, TELO2, MRPS15, FZD1, DCST1, USF2, TCERG1L, OPALIN, SNTB1, NDUFS8, HCN4, HK2, GPR63, VAV2, LVRN, RGS16, SLC7A10, DOP1A, GPR101, NINL, ILDR1, ALDH2,
SMIM5, CSRP2, SEPTIN9, MCAM, PHGDH, PAQR5, LAPTM4A, PKN3, SOSTDC1, TPRKB, RNF6, LSAMP, LY6D, BTG1, RYR3, CD9, TBKBP1, ZNF449, TYMP, SUV39H2, KLHL25, HOPX, SMARCAL1, MARCHF3, PRAP1,
SH3BGRL2, NOVA1, PCM1, MINAR1, TBC1D25, MORN2, GPATCH2, TSACC, THADA, HSPD1, IGF2, SETBP1, MEX3C, GABRG3, SLC35E4, TAF1, KLF7, RAB31, MPI, HJURP, UBE2L6, ATE1, AVIL, SERPINF1, TTC36,
SMAD6, CLPX, DIP2A, SRGAP1, VPS35L, NT5C1B, MYL2, MMGT1, VWCE, UHMK1, SSBP1, TCEAL7, ZNF658, LRRC34, SMARCD3, RPL12, FGFR1, ZNF502, NFATC3, SNX32, SNRPN, PAPPA2, MR1, UBE2J1, GPAT4,
HTT, SLC44A1, CD55, NRSN1, CPT1A, APLN, DCAF8, ADGRE5, SELENOP, LAD1, HERC6, DYNLT3, PPARD, DTL, ISOC1, PLEKHH1, ASPA, RNF111, ZIC5, MOBP, TBC1D16, HSPA13, MRGPRX4, NT5C3A, DPT,
NMRK2, ACBD4, TUBB1, TMEM176B, UNC5B, OR2B11, FCHSD2, TTC38, LMF1, CAPN6, SPECC1, ANO4, ERICH6B, KCNJ10, ABCA7, PRIMPOL, SPTSSB, P3H2, ZBTB49, MAGEH1, TMEM41A, ATP11C, STK11, HPGD, SLCO3A1,
IL17RB, CCDC6, SDR39U1, CLIC4, ABCC4, PDILT, GAD2, CYP2J2, PACS2, GPLD1, MAD1L1, DBNDD2, GRIK4, OAZ1, PPP6R3, SEC24A, TPO, PRR18, ITGB1, CA9, ANLN, OSBPL1A, SYMPK, DDX55, TEX47,
NFIX, SLC25A39, PAX3, HECA, INPP5F, PLEKHS1, MTHFD1, CSHL1, PILRA, NRIP3, CMTM5, HDAC11, ECI2, UGT8, TSPAN2, EEF2KMT, TSC22D3, CDHR4, RPL26, SLC25A27, ELAVL2, SPOCK3, SIRT2, ABCB10, TBC1D9B,
KRTDAP, HDAC8, BCAM, CNIH3, RPS17, TPH2, RCAN2, INPPL1, FAN1, SGO2, M6PR, RNF128, PLEKHN1, CCND3, NUP160, LTAP1, PIWIL4, SEC31B, ZSCAN10, VSIG10L, GAREM2, RTL8C, MAG, MSX1, RPS8,
WDR31, FRAT2, SLCO1B3, AIFM3, STARD9, CSPG4, CNST, TBC1D10C, TAS2R1, TRA2B, TEDDM1, NRXN1, HEPACAM, HSD11B1, RIT2, IFIT2, PRPF4, TM7SF3, ACBD3, PHACTR4, CRYGN, POLE, AGTR2, MLST8, GALE,
MB21D2, TSPO2, PLP1, BTBD1, RAP1GAP, FES, COTL1, OASL, ACTBL2, STARD5, MAOA, PCYT2, MSANTD3, QRSL1, WNK1, TRMU, TXNIP, ITGB1BP1, PIKFYVE, GPT2, PIDD1, ADAM17, PBX1, MTA3, CA2,
COL15A1, PIEZO1, SLC11A2, HIGD1C, ETNK1, TAS2R13, SCGN, OR51T1, TMEM39A, SERPINH1, KCNA10, TVP23A, MAP4K2, CIB2, ATP1B3, MXRA8, CLMN, SLC12A2, LCA5, RAMP2, CBLN4, RP1, RAB9B, HAL, TTC4,
DAAM2, VMO1, PCBP4, SUPT16H, MAPRE3, ZNF296, LPXN, SEM1, PLEKHB2, CBLN1, VEGFA, TAFAZZIN, STARD6, HDLBP, NPDC1, ALDH1L1, ESAM, PKNOX1, GHITM, CARMIL1, CALB2, RRP15, SPINK8, DUSP10, NDRG2,
ME1, HUWE1, LSM6, CAB39, GHRH, ACAD9, SYCP3, FGFRL1, ITGA3, OPTN, ATP5MJ, ATP6V0B, IFI16, ZCCHC7, MPLKIP, DNM2, RBM3, TMEM258, PREP, OR13D1, AHCYL2, OGDHL, MUM1, PTPN11, UBE2L3,
ACTA2, PCNX3, DCTN1, STC2, EFEMP2, ANKRD44, SNX6, LRIG1, FERMT3, CFL2, GAD1, PDZD7, APP, DDX11, IRF8, NPHP3, ST6GALNAC2, SYNDIG1, MAP4K4, WNT4, GRAP, ACVRL1, CHPF, CACNA1G, TXNDC5,
UPF1, VWF, KDM5D, ATG2B, KRT81, C1orf50, SEMA6C, PTGER1, ATP1B4, OOEP, HP, OR7C2, AASS, DCAF11, HTR2B, ADAM28, RSAD2, TAF9B, BAZ2B, NADK2, FBXL17, TPT1, SLC6A18, ACSL1, SMAD7,
MRPS11, MRPL43, USP9X, CCDC121, SMPDL3A, CLDND1, LRRC10, ANKRD34B, DNAH1, ENPP4, DNMT1, MAVS, ZFP90, PROM2, SLC19A1, DGKQ, VSIG8, LRRIQ4, NKRF, IVD, ALDOC, LCAT, CNNM2, ID3, CDCP1
